mitochondrial inner membrane (GO:0005743) (part 2 of 2)
Homo sapiens, miEAA, GO Annotations indirect mature

microRNAs, continued:
hsa-miR-4446-5p, hsa-miR-492, hsa-miR-6888-5p, hsa-miR-5579-3p, hsa-miR-6876-5p, hsa-miR-1322, hsa-miR-4659a-3p, hsa-miR-181a-5p, hsa-miR-4690-5p, hsa-miR-518d-5p, hsa-miR-34b-3p, hsa-miR-3121-3p, hsa-miR-6512-5p, hsa-miR-6770-5p, hsa-miR-518c-5p, hsa-miR-6836-5p, hsa-miR-6781-5p, hsa-miR-3681-3p, hsa-miR-298, hsa-miR-4536-5p, hsa-miR-6809-5p, hsa-miR-3118, hsa-miR-4650-3p, hsa-miR-610, hsa-miR-5705,
hsa-miR-135b-5p, hsa-miR-6790-3p, hsa-miR-4506, hsa-miR-5047, hsa-miR-381-3p, hsa-miR-6743-5p, hsa-miR-3184-5p, hsa-miR-6133, hsa-miR-4704-5p, hsa-miR-186-3p, hsa-miR-6893-5p, hsa-miR-664b-3p, hsa-miR-3121-5p, hsa-miR-6892-5p, hsa-miR-4651, hsa-miR-622, hsa-miR-659-3p, hsa-miR-1291, hsa-miR-4519, hsa-miR-4753-5p, hsa-miR-3157-3p, hsa-miR-3124-3p, hsa-miR-661, hsa-miR-487b-3p, hsa-miR-6128,
hsa-miR-219b-3p, hsa-miR-4696, hsa-miR-4701-3p, hsa-miR-2053, hsa-miR-548n, hsa-miR-1909-3p, hsa-miR-3155b, hsa-miR-6773-3p, hsa-miR-6505-5p, hsa-let-7a-5p, hsa-miR-339-3p, hsa-miR-628-3p, hsa-miR-5691, hsa-miR-514b-5p, hsa-miR-301b-3p, hsa-miR-1301-3p, hsa-miR-370-5p, hsa-miR-93-5p, hsa-miR-3934-5p, hsa-miR-6764-5p, hsa-miR-4727-5p, hsa-miR-3181, hsa-miR-448, hsa-miR-5588-3p, hsa-miR-6829-3p,
hsa-miR-23b-3p, hsa-miR-548y, hsa-miR-1200, hsa-miR-557, hsa-miR-5093, hsa-miR-4271, hsa-miR-192-5p, hsa-miR-4524b-3p, hsa-miR-4306, hsa-miR-3615, hsa-miR-5591-5p, hsa-miR-526b-5p, hsa-miR-3680-3p, hsa-miR-3689c, hsa-miR-200c-3p, hsa-miR-6808-3p, hsa-miR-6879-5p, hsa-miR-4311, hsa-miR-510-3p, hsa-miR-376b-3p, hsa-miR-4422, hsa-miR-548ab, hsa-miR-890, hsa-miR-8052, hsa-miR-6893-3p,
hsa-miR-194-3p, hsa-miR-5001-3p, hsa-miR-5003-5p, hsa-miR-26a-5p, hsa-miR-5700, hsa-miR-4491, hsa-miR-5681a, hsa-miR-4263, hsa-miR-6737-3p, hsa-miR-6741-3p, hsa-miR-151a-5p, hsa-miR-6851-5p, hsa-miR-548au-5p, hsa-miR-759, hsa-miR-4802-3p, hsa-miR-6506-5p, hsa-miR-1185-5p, hsa-let-7b-3p, hsa-miR-326, hsa-miR-592, hsa-miR-6081, hsa-miR-3714, hsa-miR-4490, hsa-miR-431-5p, hsa-miR-5088-3p,
hsa-miR-3664-3p, hsa-miR-6811-5p, hsa-miR-1225-5p, hsa-miR-378j, hsa-miR-6765-5p, hsa-miR-548f-3p, hsa-miR-3937, hsa-miR-4309, hsa-miR-337-3p, hsa-miR-4314, hsa-miR-496, hsa-miR-3189-5p, hsa-miR-6129, hsa-miR-6846-3p, hsa-miR-548k, hsa-miR-548al, hsa-miR-150-5p, hsa-miR-5006-3p, hsa-miR-129-5p, hsa-miR-2276-5p, hsa-miR-654-5p, hsa-miR-582-3p, hsa-miR-2116-3p, hsa-miR-33b-5p, hsa-miR-656-5p,
hsa-miR-4522, hsa-miR-5706, hsa-miR-503-5p, hsa-miR-4641, hsa-miR-1257, hsa-miR-2114-3p, hsa-miR-4725-3p, hsa-miR-6747-5p, hsa-miR-6862-3p, hsa-miR-15b-5p, hsa-miR-454-3p, hsa-miR-5190, hsa-miR-146b-5p, hsa-miR-2113, hsa-miR-1180-3p, hsa-miR-4458, hsa-miR-299-3p, hsa-miR-3910, hsa-miR-6787-5p, hsa-miR-206, hsa-miR-302f, hsa-miR-548av-5p, hsa-miR-548p, hsa-miR-6511a-3p, hsa-miR-6868-5p,
hsa-miR-4296, hsa-miR-5590-5p, hsa-miR-4644, hsa-miR-1343-5p, hsa-miR-663b, hsa-miR-3650, hsa-miR-6821-3p, hsa-miR-4511, hsa-miR-4699-3p, hsa-miR-3977, hsa-miR-27b-3p, hsa-miR-6499-3p, hsa-miR-25-3p, hsa-miR-498-5p, hsa-miR-548d-5p, hsa-miR-548aq-3p, hsa-miR-211-5p, hsa-miR-129-1-3p, hsa-miR-4483, hsa-miR-6819-3p, hsa-miR-4456, hsa-miR-17-3p, hsa-miR-6870-3p, hsa-miR-6513-5p, hsa-miR-3907,
hsa-miR-6811-3p, hsa-miR-3179, hsa-miR-875-5p, hsa-miR-181a-2-3p, hsa-miR-5004-3p, hsa-miR-1226-5p, hsa-miR-371b-5p, hsa-miR-5000-5p, hsa-miR-3143, hsa-miR-7158-3p, hsa-miR-1260b, hsa-miR-520c-5p, hsa-miR-424-5p, hsa-miR-3150b-3p, hsa-miR-873-5p, hsa-miR-1285-3p, hsa-miR-7855-5p, hsa-miR-3934-3p, hsa-miR-4468, hsa-miR-4742-3p, hsa-miR-29a-3p, hsa-miR-5571-3p, hsa-miR-7155-3p, hsa-miR-3160-5p, hsa-miR-3142,
hsa-miR-452-5p, hsa-miR-1238-5p, hsa-miR-4662b, hsa-miR-7162-3p, hsa-miR-6766-5p, hsa-miR-3655, hsa-miR-4457, hsa-miR-1268b, hsa-miR-4473, hsa-miR-1255a, hsa-miR-633, hsa-miR-4726-5p, hsa-miR-515-5p, hsa-miR-483-3p, hsa-miR-545-3p, hsa-miR-7705, hsa-miR-129-2-3p, hsa-miR-873-3p, hsa-miR-27a-3p, hsa-miR-6823-3p, hsa-miR-6837-5p, hsa-miR-1295b-3p, hsa-miR-3657, hsa-miR-520f-5p, hsa-miR-34b-5p,
hsa-miR-1537-5p, hsa-miR-5699-3p, hsa-miR-219a-2-3p, hsa-miR-421, hsa-miR-1178-5p, hsa-miR-6796-5p, hsa-miR-4668-5p, hsa-miR-3606-3p, hsa-miR-7106-5p, hsa-miR-6083, hsa-miR-3156-5p, hsa-miR-146a-5p, hsa-miR-559, hsa-miR-7854-3p, hsa-miR-4667-3p, hsa-miR-3192-3p, hsa-miR-211-3p, hsa-miR-3659, hsa-miR-889-5p, hsa-miR-103a-2-5p, hsa-miR-375-3p, hsa-miR-4286, hsa-miR-124-3p, hsa-miR-6735-5p, hsa-miR-6731-5p,
hsa-miR-612, hsa-miR-383-5p, hsa-miR-519a-5p, hsa-miR-6757-5p, hsa-miR-378a-5p, hsa-miR-342-5p, hsa-miR-339-5p, hsa-miR-6804-3p, hsa-miR-548ay-3p, hsa-miR-320e, hsa-miR-6726-5p, hsa-miR-6825-5p, hsa-let-7g-3p, hsa-miR-4640-5p, hsa-miR-185-3p, hsa-miR-6792-3p, hsa-miR-652-3p, hsa-miR-608, hsa-miR-302b-5p, hsa-miR-495-5p, hsa-miR-1914-5p, hsa-miR-3156-3p, hsa-miR-6749-3p, hsa-miR-1287-5p, hsa-miR-660-3p,
hsa-miR-5196-3p, hsa-miR-548ah-5p, hsa-miR-5195-3p, hsa-miR-361-3p, hsa-miR-6768-5p, hsa-miR-6776-5p, hsa-miR-4720-3p, hsa-miR-6771-3p, hsa-miR-4510, hsa-miR-197-3p, hsa-miR-4695-3p, hsa-miR-4643, hsa-miR-1253, hsa-miR-4285, hsa-miR-155-5p, hsa-miR-4748, hsa-miR-1244, hsa-miR-221-5p, hsa-miR-4517, hsa-miR-6872-5p, hsa-miR-2392, hsa-miR-4638-5p, hsa-miR-512-3p, hsa-miR-141-3p, hsa-miR-548ar-5p,
hsa-miR-6720-3p, hsa-miR-518e-5p, hsa-miR-6816-5p, hsa-miR-218-5p, hsa-miR-3622a-3p, hsa-miR-588, hsa-miR-24-3p, hsa-miR-6733-3p, hsa-miR-625-3p, hsa-miR-4274, hsa-miR-1193, hsa-miR-4420, hsa-miR-4716-5p, hsa-miR-342-3p, hsa-miR-4477a, hsa-miR-33a-3p, hsa-miR-548e-3p, hsa-miR-499b-5p, hsa-miR-297, hsa-miR-4288, hsa-miR-762, hsa-miR-643, hsa-miR-4728-5p, hsa-miR-500a-5p, hsa-miR-1251-3p,
hsa-miR-7850-5p, hsa-miR-3973, hsa-miR-4666b, hsa-miR-668-3p, hsa-miR-4634, hsa-miR-3155a, hsa-miR-520d-3p, hsa-miR-501-5p, hsa-miR-4705, hsa-miR-92a-1-5p, hsa-miR-4649-5p, hsa-miR-1273h-3p, hsa-miR-7111-5p, hsa-miR-302e, hsa-miR-365b-3p, hsa-miR-4301, hsa-miR-4525, hsa-miR-4531, hsa-miR-548h-5p, hsa-miR-6864-3p, hsa-miR-3688-3p, hsa-miR-5693, hsa-miR-519b-5p, hsa-miR-4650-5p, hsa-miR-3187-5p,
hsa-miR-2355-5p, hsa-miR-3925-5p, hsa-miR-1304-3p, hsa-miR-4503, hsa-miR-655-3p, hsa-miR-634, hsa-miR-5701, hsa-miR-182-5p, hsa-miR-548at-3p, hsa-miR-6500-3p, hsa-miR-7111-3p, hsa-miR-1915-5p, hsa-miR-1297, hsa-miR-3190-3p, hsa-miR-6727-3p, hsa-miR-203b-5p, hsa-miR-6734-5p, hsa-miR-493-5p, hsa-miR-6878-3p, hsa-miR-548c-3p, hsa-miR-6874-5p, hsa-miR-526a-5p, hsa-miR-5006-5p, hsa-miR-4639-3p, hsa-let-7a-2-3p,
hsa-miR-6818-5p, hsa-miR-3529-5p, hsa-miR-3126-5p, hsa-miR-4691-3p, hsa-miR-3619-3p, hsa-miR-521, hsa-miR-6818-3p, hsa-miR-28-3p, hsa-miR-122b-3p, hsa-miR-187-3p, hsa-miR-3135a, hsa-miR-505-5p, hsa-miR-616-5p, hsa-miR-511-5p, hsa-miR-6809-3p, hsa-miR-455-3p, hsa-miR-7845-5p, hsa-miR-3679-5p, hsa-miR-3976, hsa-miR-548ar-3p, hsa-miR-4745-5p, hsa-miR-4755-5p, hsa-miR-125b-1-3p, hsa-miR-222-5p, hsa-miR-514b-3p,
hsa-miR-1183, hsa-miR-16-1-3p, hsa-miR-1271-3p, hsa-miR-190a-3p, hsa-miR-4680-5p, hsa-miR-103a-3p, hsa-miR-6760-5p, hsa-miR-4797-5p, hsa-miR-212-3p, hsa-miR-652-5p, hsa-miR-6732-3p, hsa-miR-27b-5p, hsa-miR-4778-3p, hsa-miR-374b-3p, hsa-miR-6799-5p, hsa-miR-6869-5p, hsa-miR-6810-5p, hsa-miR-3926, hsa-miR-7113-5p, hsa-miR-4432, hsa-miR-4273, hsa-miR-106b-5p, hsa-miR-4287, hsa-miR-548am-3p, hsa-miR-132-3p,
hsa-miR-3180, hsa-miR-107, hsa-miR-483-5p, hsa-miR-4753-3p, hsa-miR-4709-5p, hsa-miR-4652-5p, hsa-miR-4776-3p, hsa-miR-197-5p, hsa-miR-767-5p, hsa-miR-766-3p, hsa-miR-590-3p, hsa-miR-499a-5p, hsa-miR-513a-3p, hsa-miR-488-5p, hsa-miR-523-5p, hsa-miR-548az-3p, hsa-miR-1207-5p, hsa-miR-1305, hsa-miR-3658, hsa-miR-548bb-5p, hsa-miR-2052, hsa-miR-4269, hsa-miR-4659b-3p, hsa-miR-6085, hsa-miR-3148,
hsa-miR-3202, hsa-miR-1343-3p, hsa-miR-4688, hsa-miR-3665, hsa-miR-5001-5p, hsa-miR-539-5p, hsa-miR-8087, hsa-miR-2467-3p, hsa-miR-944, hsa-miR-6843-3p, hsa-miR-6797-5p, hsa-miR-5197-3p, hsa-miR-6090, hsa-miR-3151-5p, hsa-miR-6750-5p, hsa-miR-125a-5p, hsa-miR-744-5p, hsa-miR-30c-2-3p, hsa-miR-619-3p, hsa-miR-519b-3p, hsa-miR-1268a, hsa-miR-613, hsa-miR-5194, hsa-miR-1281, hsa-miR-6794-5p,
hsa-miR-196b-3p, hsa-miR-423-5p, hsa-miR-98-3p, hsa-miR-8485, hsa-miR-6841-5p, hsa-miR-6798-5p, hsa-miR-5692b, hsa-miR-1289, hsa-miR-423-3p, hsa-miR-4484, hsa-miR-3666, hsa-miR-99b-5p, hsa-miR-891b, hsa-miR-6510-3p, hsa-miR-4676-5p, hsa-miR-6813-5p, hsa-miR-2110, hsa-miR-4633-5p, hsa-miR-218-1-3p, hsa-miR-216b-5p, hsa-miR-4676-3p, hsa-miR-3130-5p, hsa-miR-548ax, hsa-miR-6802-3p, hsa-miR-4746-3p,
hsa-miR-545-5p, hsa-miR-3960, hsa-miR-4704-3p, hsa-miR-1283, hsa-miR-8054, hsa-miR-489-3p, hsa-miR-4796-3p, hsa-miR-1228-3p, hsa-miR-6873-3p, hsa-miR-3909, hsa-miR-555, hsa-miR-6752-3p, hsa-miR-363-5p, hsa-miR-5680, hsa-miR-370-3p, hsa-miR-3675-5p, hsa-miR-548bb-3p, hsa-miR-6778-3p, hsa-miR-374a-5p, hsa-miR-548ao-3p, hsa-miR-5004-5p, hsa-miR-1279, hsa-miR-15a-5p, hsa-miR-548at-5p, hsa-miR-8071,
hsa-miR-548ag, hsa-miR-6832-3p, hsa-miR-214-3p, hsa-miR-33a-5p, hsa-miR-548t-5p, hsa-miR-377-3p, hsa-miR-1229-3p, hsa-miR-4646-3p, hsa-miR-6891-5p, hsa-miR-519d-5p, hsa-miR-10b-5p, hsa-miR-4438, hsa-miR-204-5p, hsa-miR-5579-5p, hsa-miR-6814-5p, hsa-miR-548av-3p, hsa-miR-106b-3p, hsa-miR-4789-5p, hsa-miR-3187-3p, hsa-miR-6847-3p, hsa-miR-3120-5p, hsa-miR-6515-5p, hsa-miR-6890-5p, hsa-miR-6848-3p, hsa-miR-940,
hsa-miR-8064, hsa-miR-6089, hsa-miR-6746-5p, hsa-miR-4682, hsa-miR-630, hsa-miR-1234-3p, hsa-miR-4657, hsa-miR-4524b-5p, hsa-miR-140-5p, hsa-miR-7150, hsa-miR-485-5p, hsa-miR-2115-5p, hsa-miR-515-3p, hsa-miR-3126-3p, hsa-miR-4665-5p, hsa-miR-148b-5p, hsa-miR-3663-5p, hsa-miR-210-3p, hsa-miR-6839-5p, hsa-miR-196a-5p, hsa-miR-4772-3p, hsa-miR-6165, hsa-miR-4482-5p, hsa-miR-758-3p, hsa-miR-193a-5p,
hsa-miR-1228-5p, hsa-miR-4769-5p, hsa-miR-4742-5p, hsa-miR-6874-3p, hsa-miR-520e-3p, hsa-miR-142-3p, hsa-miR-6736-3p, hsa-miR-7154-3p, hsa-miR-195-5p, hsa-miR-302c-5p, hsa-miR-3074-3p, hsa-miR-7112-3p, hsa-miR-4795-3p, hsa-miR-3944-5p, hsa-miR-18a-5p, hsa-miR-3144-5p, hsa-miR-3916, hsa-miR-4485-5p, hsa-miR-7-2-3p, hsa-miR-4252, hsa-miR-645, hsa-miR-6858-5p, hsa-miR-3154, hsa-miR-3133, hsa-miR-6744-3p,
hsa-miR-3691-5p, hsa-miR-6787-3p, hsa-miR-642b-3p, hsa-miR-4775, hsa-miR-6132, hsa-miR-296-3p, hsa-miR-494-3p, hsa-miR-199b-5p, hsa-miR-8081, hsa-miR-410-3p, hsa-miR-4779, hsa-miR-3678-3p, hsa-miR-5089-3p, hsa-miR-371a-5p, hsa-miR-6775-3p, hsa-miR-3123, hsa-miR-1295a, hsa-miR-6748-5p, hsa-miR-513b-5p, hsa-miR-6511a-5p, hsa-miR-1976, hsa-miR-1245b-5p, hsa-miR-3611, hsa-let-7g-5p, hsa-miR-6855-3p,
hsa-miR-5581-5p, hsa-let-7f-2-3p, hsa-miR-4327, hsa-miR-519c-5p, hsa-miR-452-3p, hsa-miR-4723-5p, hsa-miR-4747-5p, hsa-miR-4533, hsa-miR-4795-5p, hsa-miR-92b-5p, hsa-miR-4632-5p, hsa-miR-194-5p, hsa-miR-527, hsa-miR-3180-5p, hsa-miR-137-3p, hsa-miR-6823-5p, hsa-miR-29a-5p, hsa-miR-605-3p, hsa-miR-4435, hsa-miR-6800-5p, hsa-miR-134-3p, hsa-miR-6875-3p, hsa-miR-4322, hsa-miR-6720-5p, hsa-miR-1224-3p,
hsa-miR-651-5p, hsa-miR-6501-5p, hsa-miR-6508-3p, hsa-miR-100-3p, hsa-miR-766-5p, hsa-miR-6127, hsa-miR-3689d, hsa-miR-4726-3p, hsa-miR-6845-5p, hsa-miR-6822-5p, hsa-miR-548c-5p, hsa-miR-6783-3p, hsa-miR-6718-5p, hsa-miR-362-5p, hsa-miR-5589-3p, hsa-miR-651-3p, hsa-miR-449c-5p, hsa-miR-6857-3p, hsa-miR-1296-3p, hsa-miR-18b-3p, hsa-miR-4750-3p, hsa-miR-1912-3p, hsa-miR-5010-3p, hsa-miR-6733-5p, hsa-miR-23c,
hsa-miR-504-3p, hsa-miR-4505, hsa-miR-92a-2-5p, hsa-miR-136-5p, hsa-miR-936, hsa-miR-374b-5p, hsa-miR-937-5p, hsa-miR-8070, hsa-miR-1247-3p, hsa-miR-378a-3p, hsa-miR-892c-5p, hsa-miR-143-5p, hsa-miR-30c-5p, hsa-miR-1468-5p, hsa-miR-5683, hsa-miR-495-3p, hsa-miR-548s, hsa-miR-7151-5p, hsa-miR-32-3p, hsa-miR-224-5p, hsa-miR-3613-5p, hsa-miR-4282, hsa-miR-124-5p, hsa-miR-942-3p, hsa-miR-676-5p,
hsa-miR-1229-5p, hsa-miR-7151-3p, hsa-miR-889-3p, hsa-miR-6800-3p, hsa-miR-152-3p, hsa-miR-548aj-3p, hsa-miR-874-3p, hsa-miR-663a, hsa-miR-670-3p, hsa-miR-302d-3p, hsa-miR-548aq-5p, hsa-miR-1264, hsa-miR-6734-3p, hsa-miR-548l, hsa-miR-4493, hsa-miR-4488, hsa-miR-576-3p, hsa-miR-4793-3p, hsa-miR-6838-5p, hsa-miR-1233-3p, hsa-miR-8068, hsa-miR-5002-5p, hsa-miR-4418, hsa-miR-6871-5p, hsa-miR-6760-3p,
hsa-miR-526b-3p, hsa-miR-7114-5p, hsa-miR-1237-5p, hsa-miR-130a-3p, hsa-miR-6883-5p, hsa-miR-671-3p, hsa-miR-1273h-5p, hsa-miR-548ai, hsa-miR-5787, hsa-miR-4673, hsa-miR-21-3p, hsa-miR-6753-3p, hsa-miR-541-3p, hsa-miR-4654, hsa-miR-3146, hsa-miR-369-3p, hsa-miR-4297, hsa-miR-548ao-5p, hsa-miR-187-5p, hsa-miR-4757-5p, hsa-let-7c-5p, hsa-miR-583, hsa-miR-570-5p, hsa-miR-1178-3p, hsa-miR-548ay-5p,
hsa-miR-6072, hsa-miR-193a-3p, hsa-miR-6799-3p, hsa-miR-3138, hsa-let-7e-5p, hsa-miR-3921, hsa-miR-3189-3p, hsa-miR-5002-3p, hsa-miR-4524a-5p, hsa-miR-4738-3p, hsa-miR-1185-1-3p, hsa-miR-4518, hsa-miR-544b, hsa-miR-6131, hsa-miR-4713-5p, hsa-miR-4453, hsa-miR-6756-5p, hsa-miR-3938, hsa-miR-3617-3p, hsa-miR-887-5p, hsa-miR-607, hsa-miR-92b-3p, hsa-miR-587, hsa-miR-4743-3p, hsa-miR-876-5p,
hsa-miR-7153-3p, hsa-miR-664a-5p, hsa-miR-6755-5p, hsa-miR-2276-3p, hsa-miR-362-3p, hsa-miR-6793-3p, hsa-miR-8065, hsa-miR-4760-3p, hsa-miR-93-3p, hsa-miR-3194-5p, hsa-miR-3664-5p, hsa-miR-3167, hsa-miR-6722-5p, hsa-miR-525-5p, hsa-miR-6777-5p, hsa-miR-632, hsa-miR-513a-5p, hsa-miR-3605-5p, hsa-miR-4257, hsa-miR-7157-5p, hsa-miR-1243, hsa-miR-4731-3p, hsa-miR-520g-5p, hsa-miR-892c-3p, hsa-miR-3065-5p,
hsa-miR-3675-3p, hsa-miR-451b, hsa-miR-5697, hsa-miR-3140-5p, hsa-miR-505-3p, hsa-miR-148a-5p, hsa-miR-5189-3p, hsa-miR-580-3p, hsa-miR-15b-3p, hsa-miR-520d-5p, hsa-miR-4325, hsa-miR-4781-5p, hsa-miR-6865-5p, hsa-miR-6077, hsa-miR-411-5p, hsa-miR-2117, hsa-miR-4645-5p, hsa-miR-6742-5p, hsa-miR-556-5p, hsa-miR-602, hsa-miR-4653-5p, hsa-miR-4724-5p, hsa-miR-6771-5p, hsa-miR-500b-5p, hsa-miR-6754-5p,
hsa-miR-1908-5p, hsa-miR-376a-3p, hsa-miR-1180-5p, hsa-miR-4781-3p, hsa-miR-302d-5p, hsa-miR-6837-3p, hsa-miR-450b-5p, hsa-miR-5584-3p, hsa-miR-5694, hsa-miR-130b-5p, hsa-miR-642a-3p, hsa-miR-32-5p, hsa-miR-4480, hsa-miR-5010-5p, hsa-miR-548ae-3p, hsa-miR-7160-5p, hsa-miR-4680-3p, hsa-miR-579-3p, hsa-miR-4324, hsa-miR-6516-5p, hsa-miR-17-5p, hsa-miR-30b-5p, hsa-miR-4284, hsa-miR-627-5p, hsa-miR-1295b-5p,
hsa-miR-548a-3p, hsa-miR-3662, hsa-miR-4669, hsa-miR-3152-3p, hsa-miR-18b-5p, hsa-miR-134-5p, hsa-miR-4693-3p, hsa-miR-3941, hsa-miR-4262, hsa-miR-3192-5p, hsa-miR-1972, hsa-miR-338-3p, hsa-miR-888-5p, hsa-miR-3145-5p, hsa-miR-3612, hsa-miR-6833-3p, hsa-miR-508-5p, hsa-miR-6812-3p, hsa-miR-125b-2-3p, hsa-miR-34a-5p, hsa-miR-6801-5p, hsa-miR-519d-3p, hsa-miR-939-3p, hsa-miR-520b-3p, hsa-miR-4648,
hsa-miR-4786-5p, hsa-miR-6870-5p, hsa-miR-653-3p, hsa-miR-3171, hsa-miR-147b-3p, hsa-miR-654-3p, hsa-miR-4439, hsa-miR-1910-5p, hsa-miR-4255, hsa-miR-1301-5p, hsa-miR-34a-3p, hsa-miR-3691-3p, hsa-miR-6868-3p, hsa-miR-216a-3p, hsa-miR-300, hsa-miR-7843-5p, hsa-miR-548aw, hsa-miR-5008-5p, hsa-miR-518a-5p, hsa-miR-938, hsa-miR-942-5p, hsa-miR-7515, hsa-miR-7107-3p, hsa-miR-499a-3p, hsa-miR-4743-5p,
hsa-miR-4686, hsa-miR-7853-5p, hsa-miR-30d-5p, hsa-miR-4700-5p, hsa-miR-4685-3p, hsa-miR-6856-3p, hsa-miR-1225-3p, hsa-miR-5571-5p, hsa-miR-3174, hsa-miR-4675, hsa-miR-543, hsa-miR-4436b-5p, hsa-miR-1827, hsa-miR-4667-5p, hsa-miR-544a, hsa-miR-3120-3p
